Organism: Homo sapiens
Source: ChEA3 tissue library, upper GI
Content: genes co-expressed with the factor in samples of this tissue

Co-expressed genes (300):
RP11-252A24.2, GJA9, KCNJ10, YPEL4, TMPRSS9, CD177, AMY1A, ACSM4, LRRC38, ALOX12P2, ZNF556, RP11-266L9.1, AMY1B, WHAMMP3, SPMIP3, FMO9P, FAM131B, TFPI, RP11-32P22.1, EEF1DP4, CDKL5, HADHAP1, ZNF8, KRTAP5-7, NF1P9,
NRBF2P3, TRMT112P6, PRDM13, KRT90P, DMRT2, RP11-1084J3.1, SPDYE22P, RP1-283E3.4, GCM1, C2orf15, RP11-341D18.2, ZNF439, ERMAP, RP11-453D16.2, CH17-13I23.3, DCUN1D1, ZCCHC18, RUNDC3A, C11orf21, CR1L, LIMD1, AC002543.2, FABP7, PPIAP31, PAICSP4,
CCDC144BP, ZNF766, GAPDHP76, ACOT11, RP11-74M13.4, RP11-568K15.1, ZNF154, RHAG, GPR146, SERPINI1, IQCH, SAA2, BMS1P4, SEPTIN7P6, EPB42, RP11-195F19.5, ZBTB8A, NTAN1P3, CASP16P, TSPAN32, ZNF44, BPIFC, MSH5-SAPCD1, NT5DC4, H2BC14,
RCL1, KLF1, TRIM58, TANGO6, TAOK1, MPV17L, LY6K, ARL4A, HMBS, GNGT2, INHCAP, PLIN5, ZNF761, PARGP1, SNRPGP14, METTL21EP, CICP11, PHKG2, RP11-497H16.7, ABCA9, SECISBP2, AKR1B15, ZNF267, RP11-286N22.8, ZNF37BP,
MORC3, USP9YP4, TMCC2, FAM217A, EEF1E1, RP11-206L10.2, ABRAXAS1, AC000374.1, VDAC1P8, MGAM, SMAD2, ADAMTSL3, AC073135.8, CICP6, AC011742.3, RPS6KB2, CCDC180, C1QTNF9, RP11-403N16.5, ANKRD20A2P, LRRC37A11P, PLA2G15, NXPE3, MSH5, HYKK,
RASGRP3, H3C10, H2BC11, LYL1, RP11-153M7.3, GTF2B, GNAQP1, TRPV2, TAT, CCNDBP1, RP11-646I6.3, HBBP1, ABHD16A, FBXO15, HLA-L, ZNF785, GABPB2, RP11-381O7.3, EIF4A2P3, ERCC8, ZNF774, NOL9, PLA2G2C, CHST6, ATG4A,
RC3H1, CTTNBP2NL, GLUD1P6, MCOLN1, ARG1, GLB1L3, IQCF3, TPTEP1, CFAP69, DDHD1, GYPA, SPDYE11, FAM181B, ALX3, SPDYE9, SLC24A4, POLR1HASP, LRRC74B, TMEM102, ANKFY1, TYR, SSUH2, RP11-428L21.2, YPEL1, MYLK4,
FTCDNL1, PAQR5, CCNB3P1, MLIP, NUGGC, FAM76A, ALAS2, ZC3H10, PHOSPHO1, P2RY8, TPTE2P5, GLYATL1, ACSM5, OPRD1, RPL23AP34, RPL17P20, TCL1A, C14orf180, RP11-369K16.1, MYH2, RP11-553K23.2, IKZF3, GRPR, RICTOR, AC007228.8,
RAB2B, RP11-184J23.2, SPDYE15, TBC1D29P, RP11-111F5.5, SLCO5A1, AF011889.5, ADH1A, ZNF451, FAM157A, UPF3B, CHFR, HBQ1, HAPSTR1, RSU1P3, GANC, GLRX5, RP11-605P22.1, CTB-161M19.2, AP000304.12, LPAL2, CCDC179, ZFP90, SLC25A39, CTD-2061E19.1,
RP11-124D2.7, PUS10, DIS3L2, RPS10P14, CSPG4P11, BMS1P2, GALNT11, KNG1, MKRN3, ZNF611, PLGLB2, RPL23AP11, CR1, RP11-322E11.6, CHMP4A, AF001550.9, ARL11, ATP13A5, CAPN3, TTN, IQANK1, UGT2B4, MYOM3, PGAM2, CARHSP1,
ATP10B, SCAMP1, FBXL13, PDE4DIP, ZNF490, PPP1R2, RP13-685P2.7, RP11-551L14.8, MCF2L2, SMIM35, ABCB1, FGL1, FAM238A, RP11-313J2.1, RP11-123K3.4, ANKRD55, RP11-58E21.1, NDRG2, C4BPA, CADM3, ZNF550, NLRP2, MYH7, RP3-370M22.8, RP11-23J9.7,
C3orf85, OR6F1, ASZ1, CDK3, CT45A10, TENT5C, MYBPC1, NUS1P2, DUXAP9, LPIN2, BMS1P1, USP32P1, CYP4F24P, RNY4P13, CT45A5, ABCC9, FAM25G, RP11-458D21.5, LA16C-306E5.2, RP11-402G3.3, AGXT, TSGA13, ANKRD18CP, B3GALNT2, BMS1P21

Transcription factor: ZNF544 (zinc finger protein 544)
